microRNA set: RP11-961A15.1
Species: Homo sapiens
Database: miEAA, NPInter mature

microRNAs (14):
hsa-miR-214-5p hsa-miR-22-3p hsa-miR-23a-3p hsa-miR-23b-3p hsa-miR-23c hsa-miR-296-3p hsa-miR-339-5p hsa-miR-378a-5p hsa-miR-378c hsa-miR-378d hsa-miR-378e hsa-miR-378h hsa-miR-491-3p hsa-miR-708-3p
